Organism: Homo sapiens
Source: Harmonizome dataset GO Molecular Function Annotations
Set type: molecular function
Association: gene-molecular function associations from curated gene annotations
Measurement: association by literature curation

Genes (429):
ERN1, MOS, TAOK1, PHKG1, HMGA2, VRK1, LIMK2, MARK1, NUAK1, MAPK9, SLK, CDK16, LMTK3, PIM2, PHKA1, MAP2K7, MAP3K2, ADCK1, MAST3, STK17A, GSK3A, SBK3, PRKACB, STRADA, EIF2AK1,
DCLK3, MAPK15, PRKG2, PRKAG2, CAMK1G, BMPR2, ATR, NEK1, PKN2, CSNK2A3, NUAK2, KSR2, CDK19, RIPK3, MKNK2, FAM20C, CDKL4, CAMK1, ACVR1B, GRK1, ACVR1, MAPK6, SYK, ERCC2, PRKCQ,
MAPK13, PAK5, CLK1, PTK2B, DCLK2, TP53RK, CDK18, BCR, MAP4K2, SQSTM1, MAP3K19, ALPK1, MAPK4, TLK1, PRKCE, PAK6, TTBK1, NEK3, CDK4, RPS6KB2, ACVR2A, RPS6KA5, MELK, CDK12, PRKCI,
STK39, SRPK3, PDK3, BRSK2, PRKAG1, MASTL, LMTK2, CAMKK1, SIK3, WNK1, DAPK2, CLK2, MINK1, CHUK, RIPK1, CCL3, PIM1, PBK, STK16, PLK3, TESK1, BMPR1B, LTBP1, GRK6, CDK7,
FASTK, MAP3K1, NLK, MAP3K12, PSKH1, TBK1, PIM3, AKAP13, BRAF, PHKA2, MAP2K2, LIMK1, STK36, MAPK14, WHR1, ACVR1C, PHKG2, STK40, TRPM6, IRAK4, MAP4K1, TSSK2, NEK2, LRRK1, GTF2H1,
ADCK2, ALPK3, AURKA, MAP3K21, NEK5, LTBP4, MAPK11, BCKDK, CSNK2B, STK38, STK24, PAK1, ULK1, TESK2, RIOK3, CPNE3, MAST1, DCX, MAP3K3, SGK2, ITPKA, NEK4, ULK4, SNX15, DYRK3,
DAPK3, WEE1, STK32B, RPS6KA3, MAPK1, UHMK1, CDKL1, PRKAA2, ULK2, SPEG, ROCK1, RPS6KA1, TNIK, MAP3K10, TSSK3, MAPKAPK5, MAPKAPK2, NEK10, NRK, CDK15, GRK2, DCAF1, CDK13, STK32A, STK38L,
LRRK2, RPS6KB1, MAP2K5, STK35, CILK1, CDK14, SGK1, ACVRL1, TAF1, MAP3K20, PRKAA1, CHEK1, CDKL2, PNCK, BRSK1, DYRK1B, RPS6KA2, NEK6, CDC42BPA, MAPK8, STK17B, CDK8, GRK7, STK11, TRIO,
CDK11B, PAK4, BMPR1A, MAP2K3, AKT2, CSNK2A1, CDK17, KALRN, SRPK1, ALK, LMTK1, TSSK4, MYO3A, CAMK2A, DYRK4, MAPKAPK3, CDC42BPG, VRK3, PRKD2, HIPK3, PASK, MAP3K5, ADCK5, IRAK2, RIOK2,
MAP2K4, CSNK1A1L, TTN, MAP3K9, PLK1, CDK20, CSNK1G3, SRPK2, HIPK4, CAMK2G, MAP3K14, OXSR1, MYLK3, PKN3, PRKCZ, AKT3, BUB1B, MTOR, OBSCN, MARK3, MAP3K11, RIOK1, PRKCD, IKBKB, IKBKE,
IRAK1, AKT1, CDK5, CDK11A, ULK3, HASPIN, CASK, VRK2, TAOK3, MAST4, MYO3B, MAPK10, CDK2, CDK1, GRK4, ALPK2, RPS6KL1, RAF1, MAP3K8, PKMYT1, MYLK4, NEK7, PIK3CA, TAF1L, CHEK2,
MAP4K5, PRKAB1, CAMKK2, PRKCG, PRP4K, NEXN, CSNK1G2, PAK3, EIF2AK2, TGFBR3, ILK, CDK3, STRADB, AMHR2, NEK8, CDK6, MAP4K4, PLK4, CDK5R1, BUB1, PRKAB2, CDK9, MAP3K4, PRKAG3, CSNK1D,
PRKD3, MAP3K6, WNK3, MYLK, TSSK1B, GRK3, CSNK1A1, IRAK3, PRKD1, PSKH2, ARAF, PAK2, PRKX, ACVR2B, AURKB, PIK3CG, SMG1, MYLK2, CAMK1D, WNK2, LATS2, MAP3K7, NIM1K, DSTYK, MNAT1,
TGFBR1, ATM, AAK1, PINK1, TTK, ANKK1, SBK1, PRKCA, CCND3, NEK11, CDC42BPB, PLK2, STK4, MAP4K3, STK10, ROCK2, HUNK, MARK4, STK26, TTBK2, LATS1, SBK2, AURKC, RIPK2, WEE2,
PRKG1, CAMK2B, DAPK1, CDKL5, MAPK7, TAOK2, PHKB, MAP2K6, TGFBR2, CCNK, CSNK2A2, CIT, CCNH, PRKDC, MAP3K13, STK25, CLK3, TRPM7, PDPK1, PRKACG, DMPK, PPP4C, SNRK, ERN2, TGFB2,
RPS6KA6, PDIK1L, PRKACA, ERCC3, EIF2AK3, GTF2H4, DYRK2, HIPK1, CAMK2D, PIK3R4, GRK5, DYRK1A, RPS6KC1, GTF2H3, ATP23, STK32C, MARK2, SIK2, CDC7, RPS6KA4, CLK4, GSK3B, MAST2, KSR1, PRKCH,
MOK, STK31, HIPK2, MAPK12, CAMK4, CAB39, MAP2K1, EGFR, STK33, TNK2, MAP3K15, PRKCB, NEK9, CSNK1G1, BMP2K, TLK2, CDK10, DCLK1, PKN1, WNK4, MAPK3, TSSK6, MAK, COQ8B, EIF2AK4,
CDKL3, MKNK1, GAK, STK3

Gene list: protein serine/threonine kinase activity
Catalysis of the reactions: ATP + protein serine = ADP + protein serine phosphate, and ATP + protein threonine = ADP + protein threonine phosphate. (Gene Ontology, GO_0004674)
Link: http://amigo.geneontology.org/amigo/term/GO:0004674
